GOBP_SECRETION
Homo sapiens, MSigDB 2026.2.Hs, GO biological process

secretion

Exact source: GO:0046903

Members (867):
AACS, ABAT, ABCA1, ABCA12, ABCB11, ABCB4, ABCC4, ABCC8, ABCG1, ACACB, ACE, ACHE, ACSL3, ACSL4, ADAM17, ADAM8, ADAM9, ADCY5, ADCY8, ADCYAP1, ADGRE2, ADORA1, ADORA2A, ADORA3, ADRA2A,
ADRA2B, ADRA2C, ADTRP, AGR2, AGT, AGTR1, AIMP1, ALDOA, ALOX12B, ALOX5, ANG, ANK1, ANKRD1, ANO1, ANXA1, ANXA2, ANXA3, AP1B1, AP1G1, AP1M2, AP1S1, AP2B1, APBB1, APBB3, APLN,
APOE, APOLD1, AQP1, AQP5, ARF6, ARFGAP3, ARFGEF1, ARFGEF2, ARFIP1, ARL4D, ARL8B, ARRB1, ATP13A2, ATP9A, AVP, AVPR1A, AVPR1B, BAD, BAIAP3, BDKRB2, BEST1, BGLAP, BICD1, BLK, BLOC1S6,
BMAL1, BMP2, BMP6, BMP8A, BRSK1, BRSK2, BSG, BTK, C1QTNF1, C1QTNF3, C2CD2L, C9orf72, CACNA1B, CACNA2D1, CACNB4, CACNG4, CAD, CADPS, CADPS2, CALM3, CAMK2A, CAMK2G, CAMP, CANX, CAPN10,
CARTPT, CASK, CASR, CAVIN1, CBARP, CBL, CCKAR, CCL3, CCL5, CCL8, CCN3, CCR1, CCR2, CD160, CD177, CD200, CD2AP, CD300A, CD33, CD38, CD74, CD84, CDK16, CDK5, CDO1,
CEACAM1, CEL, CELA2A, CES1, CGA, CHD7, CHGA, CHMP2A, CHRM1, CHRM3, CHRM5, CHRNA3, CHRNA4, CHRNA6, CHRNB2, CHRNB4, CKLF, CLASP1, CLASP2, CLDN2, CLNK, CLOCK, CLSTN3, CLTRN, COPA,
COPS5, CORIN, CORO1A, CPLANE2, CPLX1, CPLX2, CPLX3, CPLX4, CPT1A, CREB3L1, CRH, CRHBP, CRHR1, CRHR2, CRLF1, CRY1, CRY2, CSF2, CSN2, CSN3, CSPG5, CTAGE1, CTAGE15, CTAGE4, CTAGE6,
CTAGE8, CTAGE9, CXCL12, CYB5R4, CYP19A1, CYP4A11, CYP4F2, CYP51A1, DAB2, DCANP1, DISP1, DNAJC1, DNAJC5, DNM1L, DOC2A, DOC2B, DPH3, DRD2, DRD3, DRD4, DTNBP1, DVL1, DYNLL1, DYSF, ECRG4,
EDN1, EDN3, EDNRB, EFNA5, EFR3A, EGF, EIPR1, ENSA, EPHA5, EQTN, ERBB3, ERBB4, ERP29, EXOC1, EXOC2, EXOC3, EXOC3L1, EXOC3L2, EXOC3L4, EXOC4, EXOC5, EXOC6, EXOC6B, EXOC7, EXOC8,
EXPH5, F2R, F2RL1, FAM3B, FAM3D, FBLN5, FBXL20, FBXO45, FCER1A, FCER1G, FCGR2B, FCGR3A, FER1L5, FERRY3, FES, FFAR1, FFAR2, FFAR3, FFAR4, FGA, FGB, FGF10, FGF20, FGF23, FGF7,
FGG, FGR, FMR1, FOXA2, FOXB1, FOXD1, FOXO1, FRMD4A, FSHB, FSHR, FURIN, G6PC2, GAB2, GABBR1, GAL, GALR1, GATA1, GATA2, GCG, GCK, GDF9, GDNF, GGCX, GHRH, GHRHR,
GHRL, GHSR, GIP, GIPC1, GIPR, GJA1, GLUD1, GNAI1, GNAI2, GNAO1, GNAQ, GNAS, GNAZ, GNRHR, GOLPH3, GOLPH3L, GPAT4, GPER1, GPLD1, GPR151, GPR158, GPR15LG, GPRC6A, GPX5, GRK2,
GRM2, GRM4, GRM5, GRM7, GRP, GSDMD, GUCA1B, HADH, HAP1, HCAR2, HCK, HCRT, HFE, HGS, HIP1R, HLA-DRB1, HLA-F, HMGCR, HNF1A, HNF1B, HNF4A, HPS6, HRH2, HRH3, HTR1A,
HTR1B, HTR2A, HTR2C, HTR4, HYAL3, ICA1, ICA1L, IDH2, IER3IP1, IFNG, IGF1, IGHE, IL10, IL10RA, IL11, IL12A, IL12B, IL13, IL1A, IL1B, IL1RAPL1, IL6, IL6R, IL6ST, ILDR1,
INHA, INHBA, INHBB, INS, IRS1, IRS2, ISL1, ITGAM, ITGB2, ITSN1, JAGN1, JAK2, KCNA2, KCNA5, KCNB1, KCNJ11, KCNK1, KCNK16, KCNK2, KCNK9, KCNMB4, KCNQ1, KISS1, KISS1R, KIT,
KLF7, KLRC2, KLRF2, KMO, KRT20, LACRT, LAMP1, LEP, LGALS9, LGI3, LIF, LILRB1, LIN7A, LIN7B, LIN7C, LRRC8A, LRRK2, LTBP2, LYN, MAFA, MC5R, MCTP1, MCTP2, MCU, MEF2C,
MIA2, MIA3, MICAL1, MICU3, MIDN, MIF, MILR1, MIP, MIR146A, MIR199A1, MIR199B, MIR19A, MIR19B1, MIR29B1, MIR30C1, MIR33A, MIR766, MIR93, MLXIPL, MON1A, MRGPRE, MRGPRX2, MT-CO2, MTCO2P12, MTNR1B,
MTTP, MTX1, MUC2, MYB, MYH10, MYH9, MYO18A, MYO6, MYOF, MYRIP, NADK, NAGPA, NAPA, NAPB, NCKAP1L, NCOA1, NCOR2, NECAB3, NEGR1, NEUROD1, NEUROG1, NFKBIZ, NHERF1, NIBAN2, NKD2,
NKG7, NKX3-1, NKX6-1, NLGN1, NLGN2, NLRP5, NMB, NMU, NMUR2, NNAT, NOS2, NOTCH1, NPFF, NPPB, NPR1, NPSR1, NPVF, NPY, NPY2R, NPY5R, NR0B2, NR1D1, NR1H3, NR1H4, NR4A3,
NRG1, NRXN1, NRXN2, NSF, NTSR1, OAS2, OC90, OLFM2, OPRK1, OPRM1, OR51E2, ORAI1, OSBP, OSBPL2, OSM, OTOF, OXCT1, OXT, OXTR, P2RX1, P2RX4, P2RY1, P2RY2, P3H1, PARK7,
PASK, PAX8, PCK2, PCLO, PCSK5, PCSK6, PDCD6IP, PDE1C, PDE8B, PDIA4, PDPK1, PDX1, PDZD11, PER2, PICK1, PIK3C2A, PIK3CD, PIK3CG, PIM3, PIP5K1C, PLA2G10, PLA2G12A, PLA2G12B, PLA2G1B, PLA2G2A,
PLA2G2C, PLA2G2D, PLA2G2E, PLA2G2F, PLA2G3, PLA2G4A, PLA2G5, PLA2G6, PLA2R1, PLEK, PNKD, PNOC, PNPLA8, POFUT2, POFUT3, POFUT4, POMC, PORCN, PPARA, PPARD, PPARG, PPFIA2, PPFIA3, PPIA, PPID,
PPP3CA, PPP3CB, PPY, PREPL, PRF1, PRICKLE1, PRKACA, PRKACB, PRKACG, PRKCA, PRKCB, PRKCG, PRKCI, PRKD1, PRKN, PRL, PRLR, PROCA1, PRRT2, PRSS12, PSMD9, PTGER1, PTGER3, PTPN23, PTPRN,
PTPRN2, PYY, RAB10, RAB11A, RAB11B, RAB11FIP1, RAB11FIP2, RAB11FIP3, RAB11FIP5, RAB12, RAB13, RAB15, RAB1A, RAB21, RAB25, RAB26, RAB27A, RAB27B, RAB2B, RAB31, RAB33B, RAB37, RAB3A, RAB3B, RAB3C,
RAB3D, RAB3GAP1, RAB40A, RAB40AL, RAB40B, RAB40C, RAB44, RAB5A, RAB7A, RAB8A, RAB8B, RAB9A, RAC1, RAC2, RALA, RAP1A, RAP1B, RAP1BL, RAPGEF3, RAPGEF4, RASEF, RASL10B, RBP4, RCN3, REST,
RETN, RFX3, RFX6, RGCC, RHBDD1, RHBDF1, RHBDF2, RIC1, RIMBP2, RIMS1, RIMS2, RIMS3, RIMS4, RPH3A, RPH3AL, RSAD2, RUFY4, S100A10, S100A13, SAA1, SACM1L, SCAMP1, SCAMP2, SCAMP3, SCAMP4,
SCAMP5, SCG2, SCG5, SCIN, SCN11A, SCRN1, SCT, SDC1, SDC4, SDCBP, SDF4, SEL1L, SELENOT, SEPTIN1, SEPTIN4, SEPTIN5, SERGEF, SIRT3, SIRT4, SIRT6, SLC12A2, SLC16A1, SLC18A2, SLC18A3, SLC1A5,
SLC22A16, SLC22A4, SLC25A22, SLC26A6, SLC26A7, SLC29A1, SLC2A2, SLC30A1, SLC30A8, SLC32A1, SLC38A2, SLC38A3, SLC44A4, SLC4A8, SLC4A9, SLC51A, SLC51B, SLC6A4, SLC8B1, SLC9B2, SMCR8, SMPD3, SNAP23, SNAP25, SNAP29,
SNAP47, SNAPIN, SNCA, SNCAIP, SNCG, SNF8, SNPH, SNX19, SNX4, SOX11, SOX4, SPHK2, SPI1, SPP1, SPX, SRC, SRI, SRRM3, SSTR5, STAM, STATH, STC1, STEAP2, STEAP3, STK39,
STX11, STX17, STX19, STX1A, STX1B, STX2, STX3, STX4, STXBP1, STXBP2, STXBP3, STXBP4, STXBP5, STXBP5L, STXBP6, SV2A, SV2B, SV2C, SVBP, SYBU, SYCN, SYK, SYN1, SYN2, SYN3,
SYNGR1, SYNGR2, SYNGR3, SYNGR4, SYNJ1, SYP, SYT1, SYT10, SYT11, SYT12, SYT13, SYT15, SYT17, SYT2, SYT3, SYT4, SYT5, SYT6, SYT7, SYT8, SYT9, SYTL1, SYTL2, SYTL3, SYTL4,
SYTL5, TAC1, TACR1, TACR2, TACR3, TANGO2, TANGO6, TARDBP, TBX3, TCF7L2, TFAP2B, TFF2, TFR2, TGFB1, TGFB2, TGFB3, TIFAB, TLR2, TLR4, TM7SF3, TMED10, TMEM167A, TMEM167B, TMEM181, TMEM258,
TMEM63A, TMEM63B, TMEM79, TNF, TNFAIP2, TNFRSF11A, TNFRSF1A, TNFRSF1B, TNFSF11, TOR2A, TPCN2, TPD52, TPH1, TRAF3IP2, TRAPPC11, TREM2, TRPA1, TRPM4, TRPM5, TRPV6, TSG101, TSPAN18, TSPO, TSPOAP1, TUNAR,
TVP23A, TVP23B, TVP23C, TYRO3, UCN, UCN3, UCP2, UGT1A3, UNC13A, UNC13B, UNC13C, UNC13D, UPRT, UQCC2, USE1, VAMP1, VAMP2, VAMP3, VAMP7, VAMP8, VEGFA, VEGFC, VIP, VPS18, VPS35,
VPS4A, VPS4B, WASH3P, WASH6P, WASHC1, WASHC3, WDR41, WIPF3, WLS, WNK3, WNK4, WNT7A, XBP1, ZBED6, ZBTB7B, ZP3, ZP4
